Organism: Schizosaccharomyces pombe
Source: Gene Ontology annotations
Aspect: biological process
Evidence codes: IMP mutant phenotype

Genes annotated directly (1):
- ckb1 (CK2 family regulatory subunit Ckb1): involved in, IMP PMID:19136623

GO term: positive regulation of pericentric heterochromatin formation
Any process that increases the frequency, rate or extent of pericentric heterochromatin formation.
Identifier: GO:0090053
Synonyms: positive regulation of chromatin silencing at centromere; positive regulation of pericentric heterochromatin assembly
Parent terms: is a positive regulation of heterochromatin formation; is a regulation of pericentric heterochromatin formation
Regulates: positively regulates pericentric heterochromatin formation
